USF2 (upstream transcription factor 2, c-fos interacting)
Homo sapiens, ChEA3 tissue library, innate immunity

Content: genes co-expressed with the factor in samples of this tissue

Co-expressed genes (300):
CTSD, VEGFB, BRI3, KCNAB2, KIAA0930, SHB, PPP1R37, GRN, SLC26A11, TFEB, MYO9B, GBA1, DNASE2, ITPK1, NAGLU, SLC8B1, IRAK1, RNPEPL1, TBC1D2, GUSB, GGA1, PGAP6, FAM20C, ABHD17A, CLCN7,
DEXI, SORBS3, CLN6, TESK1, PLD3, ABHD12, GAA, HEXA, SPNS1, RFNG, CTDNEP1, HPCAL1, GLMP, NTAN1, PLEKHM2, PRXL2B, PWWP2B, SMPD1, CD63, GNPTG, BCAP31, SLC66A1, TNFSF12, LAMP1, ACP5,
PSAP, UAP1L1, SLC49A3, CAPNS1, CD68, PDXK, PLA2G15, MCOLN1, DPP7, GHDC, MAN2B1, UBTD1, ATP6AP1, ADCK2, MAPK13, SLC15A3, SCAMP4, SLC2A8, ATOSB, ATP6V0C, HM13, FAM78A, ARRB2, VPS18, TMEM250,
FTL, MPP1, MGAT1, LYSET, AMDHD2, BTBD6, CTSZ, RAB1B, TPRG1L, MRAS, RENBP, C5AR1, SLC29A3, KLF16, HPS1, KCNJ5, VAC14, KIAA2013, NPC2, HEXB, EMC10, IFI30, HEBP1, TNFRSF14, TOLLIP,
TSPAN4, MPND, AGAP3, GPX1, SLC10A3, DNASE1L1, TMEM51, CSTB, IPO13, HSD17B14, GPNMB, HOMER3, PLEKHO2, SIRT2, PKD2L1, SCAMP2, PGAP3, NEU1, VKORC1, MAP7D1, EMILIN2, FKBP8, CDIPT, FCGRT, RAB5C,
SDS, RIN3, TMEM127, SPI1, PLOD3, M1AP, ZNF385A, TPD52L2, PIGT, ANAPC2, CLN8, PHAF1, ATP6V0D1, EEPD1, SEPTIN9, PPP1R12C, ABCD1, PLEKHM1, LZTS2, HDAC10, ATP6V0A1, WDR81, TMEM259, MAPKAP1, RABL6,
TMEM37, TPCN1, PEPD, PI4K2A, FAM151A, FAH, NUCB1, LRFN4, HS1BP3, CAPG, FERMT3, STARD3, LIMK1, SPATA12, MAP3K11, SLC37A2, PARVB, CTSA, CHCHD10, PC, TNS1, CD81, MATK, PLXND1, BAX,
ENG, ZNF219, STK40, CTDSP1, ABR, FAM89B, WBP2, CPTP, ZNF316, GSTO1, CLPTM1, ZYX, SDSL, TRIM47, CRYL1, PECAM1, GAS2L1, FKBP15, EML3, RNF130, ZNF438, CCNQ, LEMD2, ANXA11, SERINC2,
ABHD16B, DEF8, PIP4P1, IER5L, RPS6KA2, CTSB, TBXAS1, ALDH3B1, CORO1B, SLC4A2, C11orf68, TPBGL, STX4, GM2A, ECM1, SGSH, MAPK3, MBD3, DGAT1, AP2S1, ADCY3, VAT1, RP11-178C3.1, ARAP1, EPHX1,
COPRS, RNF126P1, SNF8, ACADS, MARCHF2, TMEM86A, ZNF787, PPDPF, RP11-295K3.1, SEMA6B, MYO1F, LGALS3, ATP6V1B2, RALY, SDF4, RTN4R, FXYD5, RING1, PER3, NPL, ARRDC2, IFFO1, ZNF703, ASAH1, ULK3,
BLVRB, SLC66A2, FUCA2, DUS1L, VAMP8, NRROS, BBLN, ARMC9, VTI1B, KIF1C, MELTF, TPP1, LGMN, SLC67A1, OTOA, INO80E, FAT2, NACC1, LMF2, MGLL, APOC1, APMAP, NAB2, HAVCR2, P2RY11,
C8orf58, SNX24, MACROH2A1, ARL8A, CHST13, SUMO3, COL23A1, TPRA1, SLC36A1, LAPTM5, KLHDC8B, CCDC9B, SERF2, TREM2, SSBP4, TRAPPC14, CMTM3, SFXN3, PHLDA3, MROH1, PHC2, SERPINB6, KREMEN2, RP5-903E17.2, ST14
